Relations of Homo sapiens NNMT in MSigDB transcription factor motif sets, through Pathway Commons

NNMT has its expression controlled by CEBPD; TEAD1.